# MRTFB (myocardin related transcription factor B)

Organism: Homo sapiens
Source: TransmiR v3, ChIP-seq

Level 1: binding at a predicted promoter (298):
hsa-let-7a-3, hsa-let-7b, hsa-let-7e, hsa-mir-1-2, hsa-mir-10392, hsa-mir-10394, hsa-mir-10397, hsa-mir-103a-2, hsa-mir-11399, hsa-mir-1179, hsa-mir-1180, hsa-mir-1184-1, hsa-mir-12117, hsa-mir-12119, hsa-mir-12120, hsa-mir-12122, hsa-mir-12124, hsa-mir-12125, hsa-mir-12130, hsa-mir-12136, hsa-mir-1225, hsa-mir-1226, hsa-mir-1227, hsa-mir-1231, hsa-mir-1234,
hsa-mir-1243, hsa-mir-1244-1, hsa-mir-1250, hsa-mir-1252, hsa-mir-1255a, hsa-mir-125a, hsa-mir-1269a, hsa-mir-1271, hsa-mir-1277, hsa-mir-129-2, hsa-mir-1296, hsa-mir-1301, hsa-mir-1302-10, hsa-mir-1302-2, hsa-mir-1302-3, hsa-mir-1302-9, hsa-mir-1303, hsa-mir-1305, hsa-mir-1306, hsa-mir-133a-1, hsa-mir-146b, hsa-mir-149, hsa-mir-1537, hsa-mir-1538, hsa-mir-1539,
hsa-mir-15a, hsa-mir-15b, hsa-mir-16-1, hsa-mir-16-2, hsa-mir-1825, hsa-mir-1843, hsa-mir-1908, hsa-mir-197, hsa-mir-204, hsa-mir-21, hsa-mir-219a-1, hsa-mir-22, hsa-mir-2277, hsa-mir-2355, hsa-mir-23a, hsa-mir-23b, hsa-mir-24-1, hsa-mir-24-2, hsa-mir-2467, hsa-mir-26b, hsa-mir-27a, hsa-mir-27b, hsa-mir-2861, hsa-mir-3059, hsa-mir-3064,
hsa-mir-30b, hsa-mir-30d, hsa-mir-3115, hsa-mir-3124, hsa-mir-3134, hsa-mir-3135a, hsa-mir-3151, hsa-mir-3159, hsa-mir-3176, hsa-mir-3180-1, hsa-mir-3180-2, hsa-mir-3180-3, hsa-mir-3180-4, hsa-mir-3180-5, hsa-mir-3181, hsa-mir-3188, hsa-mir-3199-1, hsa-mir-3201, hsa-mir-3202-1, hsa-mir-320e, hsa-mir-335, hsa-mir-338, hsa-mir-342, hsa-mir-345, hsa-mir-3610,
hsa-mir-3613, hsa-mir-3618, hsa-mir-3619, hsa-mir-3652, hsa-mir-3658, hsa-mir-3661, hsa-mir-3665, hsa-mir-3666, hsa-mir-3667, hsa-mir-3678, hsa-mir-3679, hsa-mir-3680-2, hsa-mir-3714, hsa-mir-374a, hsa-mir-374b, hsa-mir-378h, hsa-mir-3913-1, hsa-mir-3913-2, hsa-mir-3919, hsa-mir-3922, hsa-mir-3934, hsa-mir-3960, hsa-mir-3976, hsa-mir-3977, hsa-mir-421,
hsa-mir-4279, hsa-mir-4284, hsa-mir-4291, hsa-mir-4296, hsa-mir-4299, hsa-mir-4309, hsa-mir-4312, hsa-mir-4317, hsa-mir-4423, hsa-mir-4440, hsa-mir-4441, hsa-mir-4452, hsa-mir-4476, hsa-mir-4479, hsa-mir-4482, hsa-mir-4486, hsa-mir-449a, hsa-mir-449b, hsa-mir-449c, hsa-mir-4511, hsa-mir-4514, hsa-mir-4520-2, hsa-mir-4530, hsa-mir-4540, hsa-mir-4638,
hsa-mir-4640, hsa-mir-4641, hsa-mir-4647, hsa-mir-4665, hsa-mir-4672, hsa-mir-4680, hsa-mir-4690, hsa-mir-4709, hsa-mir-4710, hsa-mir-4712, hsa-mir-4716, hsa-mir-4728, hsa-mir-4729, hsa-mir-4734, hsa-mir-4737, hsa-mir-4750, hsa-mir-4754, hsa-mir-4755, hsa-mir-4759, hsa-mir-4761, hsa-mir-4763, hsa-mir-4767, hsa-mir-4774, hsa-mir-4796, hsa-mir-4799,
hsa-mir-4800, hsa-mir-483, hsa-mir-491, hsa-mir-4999, hsa-mir-5002, hsa-mir-5003, hsa-mir-5004, hsa-mir-5010, hsa-mir-5047, hsa-mir-5186, hsa-mir-5188, hsa-mir-5191, hsa-mir-5192, hsa-mir-5194, hsa-mir-545, hsa-mir-548at, hsa-mir-548e, hsa-mir-548f-3, hsa-mir-548h-4, hsa-mir-548k, hsa-mir-548s, hsa-mir-550a-1, hsa-mir-558, hsa-mir-5586, hsa-mir-5587,
hsa-mir-563, hsa-mir-564, hsa-mir-568, hsa-mir-5693, hsa-mir-5787, hsa-mir-590, hsa-mir-593, hsa-mir-6073, hsa-mir-6079, hsa-mir-6080, hsa-mir-6081, hsa-mir-6083, hsa-mir-612, hsa-mir-615, hsa-mir-616, hsa-mir-617, hsa-mir-618, hsa-mir-625, hsa-mir-639, hsa-mir-640, hsa-mir-641, hsa-mir-642b, hsa-mir-6505, hsa-mir-651, hsa-mir-6511a-1,
hsa-mir-6511a-2, hsa-mir-6511b-1, hsa-mir-6529, hsa-mir-657, hsa-mir-658, hsa-mir-661, hsa-mir-664b, hsa-mir-670, hsa-mir-671, hsa-mir-6721, hsa-mir-6737, hsa-mir-6749, hsa-mir-6750, hsa-mir-6762, hsa-mir-6767, hsa-mir-6770-1, hsa-mir-6770-2, hsa-mir-6770-3, hsa-mir-6774, hsa-mir-6780a, hsa-mir-6783, hsa-mir-6786, hsa-mir-6789, hsa-mir-6790, hsa-mir-6799,
hsa-mir-6800, hsa-mir-6807, hsa-mir-6810, hsa-mir-6816, hsa-mir-6819, hsa-mir-6825, hsa-mir-6831, hsa-mir-6832, hsa-mir-6837, hsa-mir-6838, hsa-mir-6841, hsa-mir-6845, hsa-mir-6849, hsa-mir-6855, hsa-mir-6859-2, hsa-mir-6864, hsa-mir-6865, hsa-mir-6875, hsa-mir-6883, hsa-mir-6884, hsa-mir-6885, hsa-mir-6886, hsa-mir-7-2, hsa-mir-7111, hsa-mir-7114,
hsa-mir-7155, hsa-mir-7156, hsa-mir-760, hsa-mir-7703, hsa-mir-7705, hsa-mir-7845, hsa-mir-7847, hsa-mir-7848, hsa-mir-7976, hsa-mir-8063, hsa-mir-8065, hsa-mir-8066, hsa-mir-8072, hsa-mir-8082, hsa-mir-873, hsa-mir-876, hsa-mir-92b, hsa-mir-937, hsa-mir-939, hsa-mir-942, hsa-mir-9898, hsa-mir-9899, hsa-mir-99b

Level 2: binding at a promoter supported by high-throughput data (315):
hsa-let-7a-1, hsa-let-7d, hsa-let-7f-1, hsa-let-7i, hsa-mir-101-1, hsa-mir-103a-1, hsa-mir-106b, hsa-mir-107, hsa-mir-1178, hsa-mir-1183, hsa-mir-1236, hsa-mir-1248, hsa-mir-1254-1, hsa-mir-1255b-2, hsa-mir-1278, hsa-mir-128-1, hsa-mir-1281, hsa-mir-1282, hsa-mir-1285-1, hsa-mir-1289-1, hsa-mir-1290, hsa-mir-1291, hsa-mir-1292, hsa-mir-1293, hsa-mir-1304,
hsa-mir-1307, hsa-mir-130b, hsa-mir-1343, hsa-mir-137, hsa-mir-140, hsa-mir-141, hsa-mir-148b, hsa-mir-151a, hsa-mir-186, hsa-mir-1909, hsa-mir-1914, hsa-mir-200c, hsa-mir-2110, hsa-mir-2276, hsa-mir-2278, hsa-mir-25, hsa-mir-2682, hsa-mir-26a-2, hsa-mir-2909, hsa-mir-301a, hsa-mir-301b, hsa-mir-30c-1, hsa-mir-30e, hsa-mir-3121, hsa-mir-3122,
hsa-mir-3128, hsa-mir-3130-2, hsa-mir-3137, hsa-mir-3140, hsa-mir-3150a, hsa-mir-3157, hsa-mir-3158-1, hsa-mir-3160-1, hsa-mir-3162, hsa-mir-3165, hsa-mir-3173, hsa-mir-3174, hsa-mir-3175, hsa-mir-3177, hsa-mir-3184, hsa-mir-3192, hsa-mir-3198-2, hsa-mir-3199-2, hsa-mir-3200, hsa-mir-320b-2, hsa-mir-33a, hsa-mir-3605, hsa-mir-3607, hsa-mir-361, hsa-mir-3651,
hsa-mir-3653, hsa-mir-3654, hsa-mir-3655, hsa-mir-3656, hsa-mir-3657, hsa-mir-3662, hsa-mir-3671, hsa-mir-3677, hsa-mir-3684, hsa-mir-3691, hsa-mir-3692, hsa-mir-378d-2, hsa-mir-378j, hsa-mir-3909, hsa-mir-3912, hsa-mir-3917, hsa-mir-3936, hsa-mir-3940, hsa-mir-3942, hsa-mir-423, hsa-mir-4263, hsa-mir-4292, hsa-mir-4315-1, hsa-mir-4315-2, hsa-mir-4329,
hsa-mir-4421, hsa-mir-4422, hsa-mir-4434, hsa-mir-4438, hsa-mir-4444-1, hsa-mir-4448, hsa-mir-4453, hsa-mir-4458, hsa-mir-4459, hsa-mir-4467, hsa-mir-4470, hsa-mir-4473, hsa-mir-4474, hsa-mir-4485, hsa-mir-4489, hsa-mir-4498, hsa-mir-4504, hsa-mir-4512, hsa-mir-4515, hsa-mir-4522, hsa-mir-4523, hsa-mir-4534, hsa-mir-454, hsa-mir-4633, hsa-mir-4639,
hsa-mir-4642, hsa-mir-4646, hsa-mir-4651, hsa-mir-4657, hsa-mir-4659a, hsa-mir-4663, hsa-mir-4666a, hsa-mir-4668, hsa-mir-4677, hsa-mir-4691, hsa-mir-4695, hsa-mir-4698, hsa-mir-4706, hsa-mir-4707, hsa-mir-4720, hsa-mir-4721, hsa-mir-4723, hsa-mir-4726, hsa-mir-4727, hsa-mir-4730, hsa-mir-4733, hsa-mir-4738, hsa-mir-4741, hsa-mir-4744, hsa-mir-4748,
hsa-mir-4749, hsa-mir-4751, hsa-mir-4753, hsa-mir-4762, hsa-mir-4766, hsa-mir-4771-2, hsa-mir-4779, hsa-mir-4781, hsa-mir-4782, hsa-mir-4786, hsa-mir-4793, hsa-mir-4797, hsa-mir-4803, hsa-mir-4804, hsa-mir-484, hsa-mir-499a, hsa-mir-5001, hsa-mir-5009, hsa-mir-5088, hsa-mir-5089, hsa-mir-5090, hsa-mir-5094, hsa-mir-5187, hsa-mir-548al, hsa-mir-548am,
hsa-mir-548aw, hsa-mir-548d-1, hsa-mir-548l, hsa-mir-548t, hsa-mir-548u, hsa-mir-550a-2, hsa-mir-553, hsa-mir-554, hsa-mir-555, hsa-mir-5581, hsa-mir-5582, hsa-mir-5583-2, hsa-mir-5585, hsa-mir-559, hsa-mir-562, hsa-mir-5682, hsa-mir-5687, hsa-mir-569, hsa-mir-5695, hsa-mir-5706, hsa-mir-571, hsa-mir-580, hsa-mir-581, hsa-mir-582, hsa-mir-589,
hsa-mir-597, hsa-mir-6075, hsa-mir-611, hsa-mir-6125, hsa-mir-613, hsa-mir-6132, hsa-mir-6133, hsa-mir-623, hsa-mir-624, hsa-mir-626, hsa-mir-627, hsa-mir-628, hsa-mir-630, hsa-mir-632, hsa-mir-636, hsa-mir-638, hsa-mir-643, hsa-mir-644a, hsa-mir-647, hsa-mir-648, hsa-mir-6500, hsa-mir-6501, hsa-mir-6506, hsa-mir-6508, hsa-mir-6512,
hsa-mir-6514, hsa-mir-6515, hsa-mir-6516, hsa-mir-659, hsa-mir-664a, hsa-mir-6734, hsa-mir-6735, hsa-mir-6739, hsa-mir-6741, hsa-mir-6743, hsa-mir-6747, hsa-mir-6748, hsa-mir-6751, hsa-mir-6752, hsa-mir-6755, hsa-mir-6758, hsa-mir-6759, hsa-mir-6769a, hsa-mir-6776, hsa-mir-6779, hsa-mir-6780b, hsa-mir-6782, hsa-mir-6785, hsa-mir-6791, hsa-mir-6793,
hsa-mir-6797, hsa-mir-6798, hsa-mir-6801, hsa-mir-6802, hsa-mir-6803, hsa-mir-6804, hsa-mir-6805, hsa-mir-6817, hsa-mir-6818, hsa-mir-6820, hsa-mir-6826, hsa-mir-6827, hsa-mir-6833, hsa-mir-6834, hsa-mir-6835, hsa-mir-6839, hsa-mir-6840, hsa-mir-6844, hsa-mir-6847, hsa-mir-6848, hsa-mir-6852, hsa-mir-6853, hsa-mir-6854, hsa-mir-6856, hsa-mir-6857,
hsa-mir-6859-1, hsa-mir-6859-3, hsa-mir-6862-1, hsa-mir-6862-2, hsa-mir-6866, hsa-mir-6867, hsa-mir-6873, hsa-mir-6877, hsa-mir-6878, hsa-mir-6879, hsa-mir-6882, hsa-mir-6888, hsa-mir-6889, hsa-mir-6894, hsa-mir-6895, hsa-mir-7-1, hsa-mir-7106, hsa-mir-7109, hsa-mir-7113, hsa-mir-7157, hsa-mir-761, hsa-mir-762, hsa-mir-769, hsa-mir-7706, hsa-mir-7851,
hsa-mir-7855, hsa-mir-7856, hsa-mir-7974, hsa-mir-8055, hsa-mir-8057, hsa-mir-8075, hsa-mir-8077, hsa-mir-8485, hsa-mir-877, hsa-mir-922, hsa-mir-924, hsa-mir-93, hsa-mir-933, hsa-mir-940, hsa-mir-943
